# taste receptor binding

Organism: Danio rerio
Source: Gene Ontology annotations
Aspect: molecular function
Evidence codes: IBA biological aspect of ancestor

Binding to a taste receptor.

Genes annotated directly (1):
- reep2 (receptor accessory protein 2): enables, IBA

Identifier: GO:0031883
Parent terms: is a G protein-coupled receptor binding
